Compound: BISPHENOL A DIGLYCIDYL ETHER
Species: Homo sapiens
Database: DSigDB
Evidence: ChEMBL activity

Targets (1):
- MAPT (microtubule associated protein tau): Potency 5623.4 nM
